NAGS (Homo sapiens): relations recorded in MSigDB transcription factor motif sets

NAGS has its expression controlled by HNF4A; MAZ; SP1.